# positive regulation of toll-like receptor 3 signaling pathway

Organism: Mus musculus
Source: Gene Ontology annotations
Aspect: biological process
Evidence codes: IBA biological aspect of ancestor; IDA direct assay; IEA electronic annotation; IMP mutant phenotype; ISO sequence orthology

Any process that activates or increases the frequency, rate, or extent of toll-like receptor 3 signaling pathway.

Genes annotated directly (6):
- Ptpn22 (protein tyrosine phosphatase, non-receptor type 22 (lymphoid)): involved in, IMP (occurs in liver; occurs in bone marrow macrophage; occurs in synovial joint) PMID:23871208; ISO
- F2rl1 (F2R like trypsin receptor 1): involved in, IEA; ISO
- Peli1 (pellino 1): acts upstream of or within, IMP PMID:19734906
- Wdfy1 (WD repeat and FYVE domain containing 1): involved in, IMP PMID:25736436; IBA; IEA; ISO
- Trim3 (tripartite motif-containing 3): involved in, IEA; ISO
- Tirap (toll-interleukin 1 receptor (TIR) domain-containing adaptor protein): involved in, IDA PMID:17322885

Identifier: GO:0034141
Synonyms: positive regulation of TLR3 signaling pathway; positive regulation of toll-like receptor 3 signalling pathway
Parent terms: is a regulation of toll-like receptor 3 signaling pathway; is a positive regulation of pattern recognition receptor signaling pathway; is a positive regulation of intracellular signal transduction
Regulates: positively regulates toll-like receptor 3 signaling pathway
